P3HR1 HAEMATOPOIETIC AND LYMPHOID TISSUE
Homo sapiens, Enrichr library Cancer Cell Line Encyclopedia

Set type: genes highly expressed in a cancer cell line relative to other lines
Resource: https://portals.broadinstitute.org/ccle/home

Genes (385):
A4GNT, ABHD16B, ACKR2, ACP4, ACY3, ADAM20, AFF3, AGAP2, AICDA, AIM2, ALOX5, ALX4, AMELX, ANGPT4, ANKAR, ANKLE1, ANKRD24, ANKRD36BP2, AQP7, ARL11, ASB10, ASPG, ATP1A4, BACH2, BANF2,
BANK1, BFSP2, BLK, C14orf180, C19orf47, C1orf220, C9orf163, C9ORF38, CAB39L, CBY2, CCDC116, CCDC141, CCDC63, CCDC85A, CCT8L2, CD180, CD1C, CD209, CD22, CD27, CD2BP2, CD72, CD79A, CD79B, CD84,
CD86, CDC20B, CEND1, CFAP47, CHRM4, CHRNA10, CHRNB3, CHRNE, CIITA, CISD2, CLEC2D, COL18A1-AS1, CPNE5, CSKMT, CYBB, CYP11B1, DBIL5P, DDX4, DKFZP434A062, DLG2, DNASE1, DOK3, DTX1, DUSP21, EFCAB12,
EHMT1, ELL3, ENAM, EYA3, FAM47C, FBXL19-AS1, FBXO10, FBXO43, FCGR2B, FCGR3B, FCRL1, FCRL2, FCRL5, FCRLA, FER1L5, FFAR1, FGD2, FGF17, FGR, FMO1, FMO6P, FOXB1, GAB4, GARIN5B, GAS2L2,
GCSAM, GGA2, GHSR, GIPR, GNAL, GNG7, GNGT2, GPR18, GRM4, GSX1, GUCY2F, H2BC14, H4C7, HLA-DOB, HLA-DQA1, HMCES, HNRNPA3P1, HRH3, HTRA4, ICOSLG, IDI2, IFNA21, IFNA8, IGHM, IGHV1-46,
IGKC, IGLV6-57, IKZF3, IL10RA, IL17A, IL25, IL27, INHBC, INS, INSL5, IRAG2, IRF8, ITIH1, JCHAIN, KCNA7, KCNC2, KCNMB4, KCNN3, KDM8, KLRC4, KRTAP4-3, LBX1, LCA5L, LILRA5, LIMD2,
LINC00427, LINC00901, LINC02909, LIPE, LIPI, LOC100128374, LOC100128496, LOC100129476, LOC100130458, LOC100130581, LOC100131354, LOC100134368, LOC100271832, LOC100287598, LOC100505555, LOC100505583, LOC100505622, LOC100505697, LOC100505905, LOC100506016, LOC100506049, LOC100506051, LOC100506226, LOC100506238, LOC100506430,
LOC100506494, LOC100506559, LOC100506733, LOC100506758, LOC100506838, LOC100507000, LOC100507006, LOC100507013, LOC100507024, LOC100507034, LOC100507235, LOC100507240, LOC100507299, LOC100507300, LOC100507425, LOC100507616, LOC100507652, LOC100652972, LOC253573, LOC255411, LOC257358, LOC283856, LOC284276, LOC285286, LOC285375,
LOC285401, LOC285692, LOC285847, LOC339568, LOC348761, LOC400604, LOC400958, LOC401442, LOC440117, LOC642924, LOC647589, LOC653160, LOC728095, LOC729121, LOC730227, LRRC43, LY86, MAP2K5, MAP3K7CL, MAPK10, MASP2, MAST2, MBD4, MCHR2, METAP2,
MGAT3, MGC15705, MIP, MIR600HG, MLN, MMP21, MOS, MPEG1, MRM1, MRNIP, MROH8, MRPS31, MS4A1, MTNR1B, MYO9A, NANOS2, NAPSB, NBPF3, NCKAP1L, NEIL1, NEK8, NFATC1, NKPD1, NPFF, NPHP3-AS1,
NPY4R, NT5C1B, NYAP1, ODF4, OGG1, OMD, OR10A3, OR1D2, OR2L1P, OR3A3, OR51B6, OR7C2, OR8B2, OR8D1, OR8G1, P2RY4, PCGEM1, PDCD1, PHKA1-AS1, PKHD1L1, PLCXD2, PLG, PLXNC1, PNLIPRP1, PNOC,
POMC, POU2F2, POU5F2, PPP3R2, PRCD, PRDM11, PRDM12, PRDM8, PRR23E, PRR35, PTAFR, PTGER1, PTTG2, PUS10, PVRIG, PYHIN1, R3HCC1L, RAB9BP1, RASGRP3, RASSF6, RBM26-AS1, RBMXL2, RBP3, RGS13, RNASE11,
RNF8, RTP1, S1PR2, SAMD12, SCN2B, SCP2D1, SERPINB9, SETDB2, SFI1, SFTPC, SH2B2, SHBG, SIT1, SLAMF6, SLC22A8, SLC25A2, SLC2A5, SLC5A2, SLC5A8, SLX4, SMAD5-AS1, SNAI3-AS1, SNX22, SP7, SPACA1,
SPI1, SPIB, SPTBN4, STAC3, STAP1, STK40, SYNDIG1L, TAAR2, TAAR8, TBC1D29P, TCL1A, TCL6, TEC, TECTB, TEX13B, TEX44, TKTL2, TLR10, TLR9, TMED8, TMEM174, TMEM190, TMEM235, TMPRSS12, TMPRSS6,
TNFSF8, TRAC, TRAJ41, TRBV25-1, TRHR, TRMT44, TTLL10, TTLL13, TTN, TTTY12, UBASH3A, ULK4, UMOD, USP2, VAT1L, VN1R10P, VN1R2, VNN2, VPREB3, VWA3B, WDFY4, WDR90, WFDC9, WNT9B, XK,
ZAN, ZBTB20-AS1, ZC3H12D, ZFAND4, ZGLP1, ZNF205-AS1, ZNF831, ZP2, ZP4, ZPBP2
